MPDZ
Homo sapiens, miEAA, NPInter mature

microRNAs (55):
hsa-miR-101-3p, hsa-miR-103a-2-5p, hsa-miR-1237-3p, hsa-miR-1248, hsa-miR-1283, hsa-miR-1304-5p, hsa-miR-148a-3p, hsa-miR-148b-3p, hsa-miR-152-3p, hsa-miR-1825, hsa-miR-183-3p, hsa-miR-1909-3p, hsa-miR-1911-3p, hsa-miR-194-5p, hsa-miR-204-5p, hsa-miR-2053, hsa-miR-2054, hsa-miR-211-5p, hsa-miR-2117, hsa-miR-219a-2-3p, hsa-miR-22-3p, hsa-miR-3065-3p, hsa-miR-30c-1-3p, hsa-miR-30e-3p, hsa-miR-3145-3p,
hsa-miR-3150a-3p, hsa-miR-3175, hsa-miR-32-3p, hsa-miR-335-3p, hsa-miR-365a-3p, hsa-miR-376a-5p, hsa-miR-380-3p, hsa-miR-4266, hsa-miR-4273, hsa-miR-485-3p, hsa-miR-491-3p, hsa-miR-520f-3p, hsa-miR-548d-3p, hsa-miR-567, hsa-miR-569, hsa-miR-570-3p, hsa-miR-578, hsa-miR-590-3p, hsa-miR-591, hsa-miR-605-5p, hsa-miR-608, hsa-miR-659-3p, hsa-miR-664a-3p, hsa-miR-802, hsa-miR-889-3p,
hsa-miR-92a-1-5p, hsa-miR-92a-2-5p, hsa-miR-938, hsa-miR-942-5p, hsa-miR-98-5p
